Organism: Rattus norvegicus
Source: Gene Ontology annotations
Aspect: molecular function
Evidence codes: IDA direct assay; IEA electronic annotation; ISO sequence orthology

Genes annotated directly (1):
- Tbxa2r: enables, IDA PMID:7635958; IEA; ISO

GO term: thromboxane receptor activity
Combining with a thromboxane (TXA) to initiate a change in cell activity.
Identifier: GO:0004960
Synonyms: TXA receptor activity
Parent terms: is a prostanoid receptor activity
Child terms with annotated genes: thromboxane A2 receptor activity (1)
